# SRP-dependent cotranslational protein targeting to membrane

Organism: Aspergillus nidulans FGSC A4
Source: Gene Ontology annotations
Aspect: biological process
Evidence codes: IBA biological aspect of ancestor; IEA electronic annotation

The targeting of proteins to a membrane that occurs during translation and is dependent upon two key components, the signal-recognition particle (SRP) and the SRP receptor. SRP is a cytosolic particle that transiently binds to the endoplasmic reticulum (ER) signal sequence in a nascent protein, to the large ribosomal unit, and to the SRP receptor in the ER membrane.

Genes annotated directly (4):
- ANIA_00834 (protein-transporting protein SEC63): involved in, IBA
- ANIA_04043 (signal recognition particle subunit SRP68): involved in, IBA; IEA
- ANIA_00068 (SRP9/SRP21 family protein): involved in, IBA; IEA
- ANIA_02014 (signal recognition particle subunit SRP72): involved in, IBA; IEA

Genes annotated directly: involved in, IEA (4):
ANIA_00643, ANIA_04580, ANIA_06627, ANIA_08246

Further genes annotated to more specific terms (3):
ANIA_00417, ANIA_07721, hsp70

Identifier: GO:0006614
Synonyms: SRP-dependent cotranslational membrane targeting; SRP-dependent cotranslational protein-membrane targeting
Parent terms: is a cotranslational protein targeting to membrane; is a protein targeting to ER
Child terms with annotated genes: SRP-dependent cotranslational protein targeting to membrane, translocation (5); SRP-dependent cotranslational protein targeting to membrane, signal sequence recognition (1)
